Organism: Homo sapiens
Source: DisGeNET, all sources
Class: Disease or Syndrome

Score 0.3 or more (1):
- SLC4A11 (solute carrier family 4 member 11)

Score below 0.1, mostly text-mined (8):
ZEB1 OVOL2 COL4A3 COL8A2 GABPA NFE2L2 CDK13 MPDZ

Disease: CORNEAL ENDOTHELIAL DYSTROPHY 2
UMLS: C1857569
